Gene set: REACTOME_IMMUNOGLOBULIN_MATURATION
Species: Homo sapiens
Database: MSigDB 2026.2.Hs, Reactome pathways
Description: Immunoglobulin maturation
Exact source: R-HSA-9938026

Members (353):
IGHM, TUBB4A, TAF7, RFC1, UBC, SUPT16H, CCNK, IGHV3-13, FOSB, HOXC4, HLA-DOB, IGKV1D-12, CTSB, IGKV1-16, RELB, RILP, TUBA4A, KIF3A, IGLV1-51, CEBPA, IRF8, DCTN3, ARID1A, IGKV1-12, RPS27A,
JUND, ITGB1, CTNNBL1, KDM6A, MLLT1, CAPZB, TUBB1, IGKV2D-28, HLA-DPA1, IGHG4, SMARCD1, CAPZA2, TBP, TUBA4B, TAF15, EXOSC9, C3, RTF1, CTSK, ITGB2, IGKV1-39, EXOSC3, DPF1, ACTB, HLA-DOA,
TUBB2B, DYNLL1, CTSO, SS18L1, IGKV2-28, CD40LG, IRF4, IGHV3-53, NELFCD, POLR2B, TUBB4B, TRBV7-9, CCNT2, HLA-DMA, KLC2, RFC2, CD84, TUBA3E, CTSV, IFI30, TAF3, BCL7C, FCGR2B, UNG, DCTN5,
PAF1, ELOA, IGHV3-30, KIF3B, STAT3, TUBAL3, IGKV1-5, NELFA, BCL6, E2F8, IGLV3-25, IGHD, CHEK1, PRDM1, POLR2L, DYNC1I2, NFKB1, MEF2B, CTSE, ACTR1A, MAD2L2, ICAM2, POLR2C, KMT2D, SLAMF6,
RELA, BCL7A, DCTN4, IGLV2-23, SMARCC1, MYB, MYH9, KIF4B, KIF2A, ELOB, TRAV19, IGHV4-34, IGLV2-14, KIF26A, IGKV1D-39, POLR2I, POLR2E, IGHV1-69, IGKV3-11, KIF20A, POLD2, IWS1, SMARCE1, DYNLL2, GTF2F2,
TAF9B, TUBB8, IGLV3-1, DCTN2, HLA-DRB4, DPF3, TUBA1C, MAFK, RFC4, IGLV1-40, CTSF, DPF2, HLA-DMB, KIF4A, WDR5, SPTBN2, UBA52, POLI, ELOC, IGKV3D-20, TAF8, IGKV4-1, CREBBP, TAF4B, RACGAP1,
ELOA2, POLR2G, DCTN1, TUBA8, IGHV3-7, TCF3, CTDP1, KIFAP3, CTSA, TAF12, SSRP1, NFKB2, IGLV7-43, MLLT3, EAF1, IGKV2D-30, ARID1B, IGLV2-8, KIF11, ITGAL, HLA-DRA, EXOSC7, RFC3, SH2D1A, CR2,
IGHG2, TAF1L, IGLV6-57, NELFB, TAF10, GTF2F1, TNFRSF13C, EXOSC5, EXOSC8, SKIC8, POLR2H, TCEA1, TUBA3C, DPY30, DCTN6, TRBV12-3, IGKV1-33, IGHV1-46, MPHOSPH6, KIF15, HLA-DPB1, TAF2, KMT2C, RFC5, ICOS,
APEX2, POLR2D, TNFSF13B, ACTL6A, DYNC1H1, ICAM1, CTSS, IGHV4-59, AICDA, ACTR10, TAF5, CTSH, KLC1, SUPT4H1, RAB7A, TAF11, NELFE, MSH2, IGHV3-23, PAGR1, POLR2A, KIF5A, IGHV2-5, CD40, EXOSC1,
E2F7, CTR9, STAT6, HLA-DQB1, HLA-DRB5, MAF, TAF1, C1D, CDK9, KIF2B, TUBA3D, PCNA, TAF13, ITGA4, CTSD, HLA-DQA1, E2F5, HLA-DRB1, DIS3, SUPT6H, TAF7L, IGHV4-39, E2F2, SMARCD3, AFF4,
LEO1, EXOSC4, CDKN1A, TUBA1B, POLR2K, PAX5, IGHV3-33, IGKV5-2, CTSC, CTSL, SMARCD2, KIF18A, IGKV3-15, DYNC1I1, TAF9, CCNT1, EXO1, HLA-DQA2, UBB, IGLV1-47, IGKV2D-40, IGKV1D-16, POLD3, IGKV1-17, ASH2L,
POLH, TAF4, KIF3C, KIF23, IGLV3-19, EAF2, PMS2, DYNC1LI1, IGHV3-11, IGLV2-11, IGHV2-70, ACTR1B, KLC4, IGHV3-48, CENPE, MSH6, IGLV3-27, OSBPL1A, BACH2, IGLC2, KIF22, IGHG1, NCOA6, IGKV3-20, IGKV1D-33,
ELL, IGLV1-44, CAPZA3, TRAV29DV5, EXOSC10, ATR, CD79A, TUBA1A, KIF5B, IGLV3-21, IL4, SMARCA2, BCL7B, HLA-DRB3, BATF, TRAV8-4, SMARCB1, SMARCA4, TUBB2A, ZBTB17, VCAM1, TAF6, TP53, MCM3AP, REV3L,
TUBB3, IGLC3, SMARCC2, IGKV2-30, CD4, ICOSLG, POLR2F, TUBB6, EXOSC2, CR1, KLC3, POLR2J, CAPZA1, KIF2C, IL21, EXOSC6, MLH1, SUPT5H, HLA-DQB2, RBBP5, TUBB8B, DYNC1LI2, CD79B, PAXIP1, IGHV1-2,
CDC73, SS18, REV1
